GO term: protein import into mitochondrial matrix
Species: Danio rerio
Database: Gene Ontology annotations
Description: The import of proteins with mitochondrial targeting sequence from the cytosol across the mitochondrial outer and inner membranes into the matrix via TOM-TIM23-PAM.
Identifier: GO:0030150
Synonyms: mitochondrial matrix protein import; protein transport into mitochondrial matrix; TOM-TIM23-PAM presequence matrix import pathway
Parent terms: is a protein transmembrane import into intracellular organelle; is a protein localization to mitochondrion; is a import into the mitochondrion; is a mitochondrial protein import pathway
Aspect: biological process
Evidence codes: IBA biological aspect of ancestor; IEA electronic annotation

Genes annotated directly: involved in, IEA; IBA (5):
- pam16 (presequence translocase associated motor 16)
- timm21 (translocase of inner mitochondrial membrane 21)
- timm23a (translocase of inner mitochondrial membrane 23 homolog a (yeast))
- tomm20b (translocase of outer mitochondrial membrane 20b)
- tomm40 (translocase of outer mitochondrial membrane 40 homolog (yeast))

Genes annotated directly: involved in, IBA (6):
timm17b timm50 dnajc15 romo1 dnajc19 grpel2
